Organism: Homo sapiens
Source: Rat Genome Database disease ontology annotations
Evidence codes: IAGP association of genotype and phenotype

Genes annotated directly (1):
- IDUA (alpha-L-iduronidase): IAGP from OMIM; IAGP from ClinVar PMID:10735634; IAGP from ClinVar PMID:21364962; 1 more

Disease: Scheie syndrome
A mucopolysaccharidosis characterized by corneal clouding, facial dysmorphism and normal lifespan.
Identifier: DOID:0060222
Synonyms: MPS1-S; MPS5; MPS V; mucopolysaccharidosis 5; mucopolysaccharidosis I S; mucopolysaccharidosis Is
Parent terms: is a mucopolysaccharidosis I; is a syndrome
